Organism: Mus musculus
Source: miEAA, miRWalk Pathways mature

microRNAs (52):
mmu-miR-709, mmu-miR-9-5p, mmu-miR-324-3p, mmu-miR-17-5p, mmu-miR-449a-5p, mmu-miR-126a-3p, mmu-miR-203-3p, mmu-miR-21a-5p, mmu-miR-451a, mmu-miR-149-5p, mmu-miR-101a-3p, mmu-miR-18a-5p, mmu-mir-29a, mmu-miR-200a-3p, mmu-miR-26a-5p, mmu-miR-362-5p, mmu-miR-16-5p, mmu-miR-19b-3p, mmu-miR-217-5p, mmu-miR-301b-3p, mmu-miR-124-3p, mmu-miR-106b-5p, mmu-miR-291b-3p, mmu-miR-486a-5p, mmu-miR-295-3p,
mmu-miR-30e-5p, mmu-miR-146a-5p, mmu-miR-216a-5p, mmu-miR-205-5p, mmu-let-7c-5p, mmu-let-7b-5p, mmu-miR-15a-5p, mmu-miR-141-3p, mmu-miR-93-5p, mmu-miR-297a-5p, mmu-miR-340-5p, mmu-miR-223-3p, mmu-miR-103-3p, mmu-miR-31-5p, mmu-miR-200c-3p, mmu-miR-20a-5p, mmu-miR-335-5p, mmu-miR-302d-3p, mmu-mir-137, mmu-miR-92a-3p, mmu-miR-7b-5p, mmu-miR-425-5p, mmu-miR-291a-3p, mmu-miR-214-3p, mmu-miR-200b-3p,
mmu-miR-294-3p, mmu-miR-122-5p

microRNA set: P04398 p53 pathway feedback loops 2
